Organism: Homo sapiens
Source: miEAA, KEGG mature (part 2 of 2)

microRNAs, continued:
hsa-miR-4735-3p, hsa-miR-4735-5p, hsa-miR-4736, hsa-miR-4737, hsa-miR-4738-3p, hsa-miR-4738-5p, hsa-miR-4739, hsa-miR-4740-3p, hsa-miR-4741, hsa-miR-4742-3p, hsa-miR-4742-5p, hsa-miR-4743-3p, hsa-miR-4745-5p, hsa-miR-4746-3p, hsa-miR-4747-3p, hsa-miR-4747-5p, hsa-miR-4748, hsa-miR-4750-3p, hsa-miR-4753-3p, hsa-miR-4753-5p, hsa-miR-4755-5p, hsa-miR-4756-3p, hsa-miR-4756-5p, hsa-miR-4757-5p, hsa-miR-4758-3p,
hsa-miR-4758-5p, hsa-miR-4760-3p, hsa-miR-4761-5p, hsa-miR-4762-5p, hsa-miR-4763-3p, hsa-miR-4765, hsa-miR-4766-3p, hsa-miR-4768-3p, hsa-miR-4769-5p, hsa-miR-4770, hsa-miR-4772-3p, hsa-miR-4772-5p, hsa-miR-4773, hsa-miR-4775, hsa-miR-4776-3p, hsa-miR-4777-3p, hsa-miR-4777-5p, hsa-miR-4778-3p, hsa-miR-4778-5p, hsa-miR-4779, hsa-miR-4781-3p, hsa-miR-4781-5p, hsa-miR-4782-5p, hsa-miR-4783-5p, hsa-miR-4784,
hsa-miR-4786-3p, hsa-miR-4786-5p, hsa-miR-4789-3p, hsa-miR-4789-5p, hsa-miR-4790-3p, hsa-miR-4790-5p, hsa-miR-4791, hsa-miR-4793-3p, hsa-miR-4793-5p, hsa-miR-4795-5p, hsa-miR-4796-3p, hsa-miR-4797-3p, hsa-miR-4797-5p, hsa-miR-4798-5p, hsa-miR-4799-3p, hsa-miR-4799-5p, hsa-miR-4800-5p, hsa-miR-4801, hsa-miR-4802-5p, hsa-miR-4803, hsa-miR-4804-3p, hsa-miR-483-3p, hsa-miR-484, hsa-miR-485-3p, hsa-miR-485-5p,
hsa-miR-486-3p, hsa-miR-486-5p, hsa-miR-487b-3p, hsa-miR-488-3p, hsa-miR-488-5p, hsa-miR-490-3p, hsa-miR-490-5p, hsa-miR-491-3p, hsa-miR-491-5p, hsa-miR-492, hsa-miR-493-3p, hsa-miR-493-5p, hsa-miR-494-3p, hsa-miR-495-3p, hsa-miR-495-5p, hsa-miR-496, hsa-miR-497-3p, hsa-miR-497-5p, hsa-miR-498-5p, hsa-miR-4999-3p, hsa-miR-4999-5p, hsa-miR-499a-3p, hsa-miR-499a-5p, hsa-miR-499b-3p, hsa-miR-5000-3p,
hsa-miR-5001-3p, hsa-miR-5001-5p, hsa-miR-5002-5p, hsa-miR-5003-3p, hsa-miR-5003-5p, hsa-miR-5006-3p, hsa-miR-5007-3p, hsa-miR-5007-5p, hsa-miR-5008-5p, hsa-miR-5009-3p, hsa-miR-5009-5p, hsa-miR-500a-3p, hsa-miR-500a-5p, hsa-miR-500b-3p, hsa-miR-500b-5p, hsa-miR-501-3p, hsa-miR-501-5p, hsa-miR-5010-3p, hsa-miR-5010-5p, hsa-miR-5011-3p, hsa-miR-5011-5p, hsa-miR-502-3p, hsa-miR-503-3p, hsa-miR-503-5p, hsa-miR-504-3p,
hsa-miR-504-5p, hsa-miR-5047, hsa-miR-505-3p, hsa-miR-505-5p, hsa-miR-506-3p, hsa-miR-506-5p, hsa-miR-507, hsa-miR-508-5p, hsa-miR-5087, hsa-miR-5088-3p, hsa-miR-5088-5p, hsa-miR-5089-3p, hsa-miR-5089-5p, hsa-miR-509-3-5p, hsa-miR-509-5p, hsa-miR-5091, hsa-miR-5092, hsa-miR-5093, hsa-miR-5094, hsa-miR-510-3p, hsa-miR-510-5p, hsa-miR-5100, hsa-miR-511-3p, hsa-miR-511-5p, hsa-miR-512-5p,
hsa-miR-513a-3p, hsa-miR-513a-5p, hsa-miR-513b-3p, hsa-miR-513b-5p, hsa-miR-513c-3p, hsa-miR-513c-5p, hsa-miR-514a-5p, hsa-miR-514b-5p, hsa-miR-515-3p, hsa-miR-515-5p, hsa-miR-516a-5p, hsa-miR-516b-5p, hsa-miR-517-5p, hsa-miR-5186, hsa-miR-5187-3p, hsa-miR-5187-5p, hsa-miR-5189-3p, hsa-miR-518c-3p, hsa-miR-518c-5p, hsa-miR-518d-5p, hsa-miR-518e-5p, hsa-miR-518f-5p, hsa-miR-5190, hsa-miR-5191, hsa-miR-5192,
hsa-miR-5193, hsa-miR-5194, hsa-miR-5195-3p, hsa-miR-5196-3p, hsa-miR-5196-5p, hsa-miR-5197-3p, hsa-miR-5197-5p, hsa-miR-519a-3p, hsa-miR-519a-5p, hsa-miR-519b-3p, hsa-miR-519b-5p, hsa-miR-519c-3p, hsa-miR-519c-5p, hsa-miR-519d-3p, hsa-miR-519d-5p, hsa-miR-519e-3p, hsa-miR-519e-5p, hsa-miR-520a-3p, hsa-miR-520a-5p, hsa-miR-520b-3p, hsa-miR-520c-3p, hsa-miR-520c-5p, hsa-miR-520d-3p, hsa-miR-520d-5p, hsa-miR-520e-3p,
hsa-miR-520f-3p, hsa-miR-520g-3p, hsa-miR-520h, hsa-miR-522-3p, hsa-miR-522-5p, hsa-miR-523-5p, hsa-miR-524-5p, hsa-miR-525-5p, hsa-miR-526a-5p, hsa-miR-526b-3p, hsa-miR-526b-5p, hsa-miR-532-3p, hsa-miR-539-5p, hsa-miR-541-3p, hsa-miR-541-5p, hsa-miR-542-3p, hsa-miR-543, hsa-miR-544a, hsa-miR-544b, hsa-miR-545-3p, hsa-miR-545-5p, hsa-miR-548a-5p, hsa-miR-548aa, hsa-miR-548ab, hsa-miR-548ac,
hsa-miR-548ad-3p, hsa-miR-548ad-5p, hsa-miR-548ae-3p, hsa-miR-548ae-5p, hsa-miR-548ag, hsa-miR-548ah-3p, hsa-miR-548ah-5p, hsa-miR-548ai, hsa-miR-548aj-3p, hsa-miR-548aj-5p, hsa-miR-548ak, hsa-miR-548am-3p, hsa-miR-548am-5p, hsa-miR-548an, hsa-miR-548ao-3p, hsa-miR-548ao-5p, hsa-miR-548ap-3p, hsa-miR-548ap-5p, hsa-miR-548aq-3p, hsa-miR-548aq-5p, hsa-miR-548ar-5p, hsa-miR-548as-3p, hsa-miR-548as-5p, hsa-miR-548at-3p, hsa-miR-548at-5p,
hsa-miR-548au-3p, hsa-miR-548au-5p, hsa-miR-548av-3p, hsa-miR-548av-5p, hsa-miR-548aw, hsa-miR-548ax, hsa-miR-548ay-3p, hsa-miR-548ay-5p, hsa-miR-548az-5p, hsa-miR-548b-3p, hsa-miR-548b-5p, hsa-miR-548ba, hsa-miR-548bb-3p, hsa-miR-548bb-5p, hsa-miR-548c-3p, hsa-miR-548c-5p, hsa-miR-548d-3p, hsa-miR-548d-5p, hsa-miR-548e-3p, hsa-miR-548e-5p, hsa-miR-548f-5p, hsa-miR-548g-3p, hsa-miR-548g-5p, hsa-miR-548h-3p, hsa-miR-548h-5p,
hsa-miR-548i, hsa-miR-548j-3p, hsa-miR-548j-5p, hsa-miR-548k, hsa-miR-548l, hsa-miR-548m, hsa-miR-548n, hsa-miR-548o-3p, hsa-miR-548o-5p, hsa-miR-548p, hsa-miR-548q, hsa-miR-548s, hsa-miR-548t-3p, hsa-miR-548t-5p, hsa-miR-548u, hsa-miR-548v, hsa-miR-548w, hsa-miR-548x-3p, hsa-miR-548x-5p, hsa-miR-548y, hsa-miR-548z, hsa-miR-549a-3p, hsa-miR-550a-3-5p, hsa-miR-550a-3p, hsa-miR-550a-5p,
hsa-miR-550b-2-5p, hsa-miR-551b-5p, hsa-miR-552-5p, hsa-miR-553, hsa-miR-555, hsa-miR-556-3p, hsa-miR-556-5p, hsa-miR-557, hsa-miR-5571-3p, hsa-miR-5571-5p, hsa-miR-5572, hsa-miR-5579-3p, hsa-miR-5579-5p, hsa-miR-558, hsa-miR-5580-3p, hsa-miR-5580-5p, hsa-miR-5581-3p, hsa-miR-5582-3p, hsa-miR-5582-5p, hsa-miR-5583-3p, hsa-miR-5583-5p, hsa-miR-5584-3p, hsa-miR-5584-5p, hsa-miR-5585-5p, hsa-miR-5586-3p,
hsa-miR-5586-5p, hsa-miR-5587-3p, hsa-miR-5587-5p, hsa-miR-5588-5p, hsa-miR-5589-3p, hsa-miR-5589-5p, hsa-miR-559, hsa-miR-5590-3p, hsa-miR-5590-5p, hsa-miR-5591-3p, hsa-miR-5591-5p, hsa-miR-561-3p, hsa-miR-561-5p, hsa-miR-562, hsa-miR-563, hsa-miR-564, hsa-miR-567, hsa-miR-5680, hsa-miR-5681a, hsa-miR-5681b, hsa-miR-5682, hsa-miR-5683, hsa-miR-5685, hsa-miR-5688, hsa-miR-5689,
hsa-miR-569, hsa-miR-5690, hsa-miR-5691, hsa-miR-5692a, hsa-miR-5692b, hsa-miR-5692c, hsa-miR-5693, hsa-miR-5694, hsa-miR-5695, hsa-miR-5696, hsa-miR-5697, hsa-miR-5698, hsa-miR-5699-3p, hsa-miR-5699-5p, hsa-miR-570-3p, hsa-miR-570-5p, hsa-miR-5701, hsa-miR-5702, hsa-miR-5703, hsa-miR-5706, hsa-miR-571, hsa-miR-572, hsa-miR-573, hsa-miR-5739, hsa-miR-574-3p,
hsa-miR-574-5p, hsa-miR-575, hsa-miR-576-3p, hsa-miR-576-5p, hsa-miR-577, hsa-miR-578, hsa-miR-5787, hsa-miR-579-3p, hsa-miR-580-3p, hsa-miR-580-5p, hsa-miR-581, hsa-miR-582-5p, hsa-miR-583, hsa-miR-584-3p, hsa-miR-584-5p, hsa-miR-585-3p, hsa-miR-586, hsa-miR-587, hsa-miR-589-3p, hsa-miR-590-3p, hsa-miR-590-5p, hsa-miR-593-3p, hsa-miR-593-5p, hsa-miR-595, hsa-miR-596,
hsa-miR-597-3p, hsa-miR-598-3p, hsa-miR-599, hsa-miR-601, hsa-miR-603, hsa-miR-604, hsa-miR-605-3p, hsa-miR-605-5p, hsa-miR-606, hsa-miR-6068, hsa-miR-6069, hsa-miR-607, hsa-miR-6072, hsa-miR-6074, hsa-miR-6077, hsa-miR-6079, hsa-miR-608, hsa-miR-6080, hsa-miR-6083, hsa-miR-6085, hsa-miR-6086, hsa-miR-6088, hsa-miR-6089, hsa-miR-609, hsa-miR-6090,
hsa-miR-610, hsa-miR-612, hsa-miR-6124, hsa-miR-6126, hsa-miR-6127, hsa-miR-6129, hsa-miR-613, hsa-miR-6130, hsa-miR-6132, hsa-miR-6133, hsa-miR-6134, hsa-miR-615-3p, hsa-miR-615-5p, hsa-miR-616-3p, hsa-miR-616-5p, hsa-miR-619-3p, hsa-miR-619-5p, hsa-miR-620, hsa-miR-621, hsa-miR-622, hsa-miR-623, hsa-miR-624-3p, hsa-miR-624-5p, hsa-miR-625-5p, hsa-miR-626,
hsa-miR-627-3p, hsa-miR-627-5p, hsa-miR-628-3p, hsa-miR-629-5p, hsa-miR-630, hsa-miR-631, hsa-miR-632, hsa-miR-633, hsa-miR-637, hsa-miR-638, hsa-miR-639, hsa-miR-640, hsa-miR-641, hsa-miR-642a-3p, hsa-miR-642a-5p, hsa-miR-642b-3p, hsa-miR-644a, hsa-miR-645, hsa-miR-646, hsa-miR-647, hsa-miR-648, hsa-miR-6499-3p, hsa-miR-650, hsa-miR-6500-3p, hsa-miR-6500-5p,
hsa-miR-6501-3p, hsa-miR-6501-5p, hsa-miR-6502-3p, hsa-miR-6502-5p, hsa-miR-6503-5p, hsa-miR-6504-3p, hsa-miR-6505-5p, hsa-miR-6506-5p, hsa-miR-6507-3p, hsa-miR-6507-5p, hsa-miR-6508-3p, hsa-miR-6508-5p, hsa-miR-6509-5p, hsa-miR-651-3p, hsa-miR-6510-5p, hsa-miR-6511a-5p, hsa-miR-6512-3p, hsa-miR-6512-5p, hsa-miR-6513-3p, hsa-miR-6513-5p, hsa-miR-6514-3p, hsa-miR-6515-3p, hsa-miR-6515-5p, hsa-miR-6516-5p, hsa-miR-652-3p,
hsa-miR-653-3p, hsa-miR-653-5p, hsa-miR-654-3p, hsa-miR-654-5p, hsa-miR-655-3p, hsa-miR-655-5p, hsa-miR-656-3p, hsa-miR-657, hsa-miR-659-5p, hsa-miR-660-3p, hsa-miR-660-5p, hsa-miR-661, hsa-miR-662, hsa-miR-663a, hsa-miR-663b, hsa-miR-664a-3p, hsa-miR-664b-3p, hsa-miR-664b-5p, hsa-miR-665, hsa-miR-668-3p, hsa-miR-668-5p, hsa-miR-670-3p, hsa-miR-670-5p, hsa-miR-671-5p, hsa-miR-6715a-3p,
hsa-miR-6715b-3p, hsa-miR-6715b-5p, hsa-miR-6716-3p, hsa-miR-6717-5p, hsa-miR-6720-5p, hsa-miR-6721-5p, hsa-miR-6722-3p, hsa-miR-6722-5p, hsa-miR-6726-5p, hsa-miR-6727-3p, hsa-miR-6728-3p, hsa-miR-6728-5p, hsa-miR-6729-3p, hsa-miR-6729-5p, hsa-miR-6730-3p, hsa-miR-6730-5p, hsa-miR-6731-3p, hsa-miR-6731-5p, hsa-miR-6732-3p, hsa-miR-6732-5p, hsa-miR-6733-5p, hsa-miR-6734-3p, hsa-miR-6734-5p, hsa-miR-6735-3p, hsa-miR-6735-5p,
hsa-miR-6736-3p, hsa-miR-6736-5p, hsa-miR-6737-5p, hsa-miR-6738-5p, hsa-miR-6739-5p, hsa-miR-6740-5p, hsa-miR-6741-3p, hsa-miR-6742-3p, hsa-miR-6742-5p, hsa-miR-6743-5p, hsa-miR-6744-3p, hsa-miR-6744-5p, hsa-miR-6745, hsa-miR-6746-5p, hsa-miR-6747-3p, hsa-miR-6747-5p, hsa-miR-6748-3p, hsa-miR-6748-5p, hsa-miR-6749-3p, hsa-miR-6749-5p, hsa-miR-675-5p, hsa-miR-6750-5p, hsa-miR-6751-3p, hsa-miR-6751-5p, hsa-miR-6752-3p,
hsa-miR-6752-5p, hsa-miR-6753-3p, hsa-miR-6753-5p, hsa-miR-6754-5p, hsa-miR-6755-5p, hsa-miR-6756-3p, hsa-miR-6756-5p, hsa-miR-6757-3p, hsa-miR-6757-5p, hsa-miR-6758-3p, hsa-miR-6758-5p, hsa-miR-6759-3p, hsa-miR-6759-5p, hsa-miR-676-5p, hsa-miR-6760-5p, hsa-miR-6761-5p, hsa-miR-6762-3p, hsa-miR-6762-5p, hsa-miR-6763-5p, hsa-miR-6764-3p, hsa-miR-6765-3p, hsa-miR-6765-5p, hsa-miR-6766-5p, hsa-miR-6768-5p, hsa-miR-6769a-3p,
hsa-miR-6769a-5p, hsa-miR-6769b-3p, hsa-miR-6769b-5p, hsa-miR-6770-5p, hsa-miR-6771-3p, hsa-miR-6771-5p, hsa-miR-6772-3p, hsa-miR-6773-3p, hsa-miR-6774-5p, hsa-miR-6777-3p, hsa-miR-6778-3p, hsa-miR-6778-5p, hsa-miR-6779-3p, hsa-miR-6779-5p, hsa-miR-6780a-5p, hsa-miR-6780b-5p, hsa-miR-6781-3p, hsa-miR-6782-3p, hsa-miR-6782-5p, hsa-miR-6783-3p, hsa-miR-6783-5p, hsa-miR-6785-5p, hsa-miR-6787-3p, hsa-miR-6787-5p, hsa-miR-6788-5p,
hsa-miR-6790-3p, hsa-miR-6790-5p, hsa-miR-6791-3p, hsa-miR-6792-3p, hsa-miR-6792-5p, hsa-miR-6793-3p, hsa-miR-6794-3p, hsa-miR-6794-5p, hsa-miR-6795-5p, hsa-miR-6796-3p, hsa-miR-6796-5p, hsa-miR-6797-5p, hsa-miR-6798-5p, hsa-miR-6799-5p, hsa-miR-6800-5p, hsa-miR-6801-5p, hsa-miR-6802-5p, hsa-miR-6803-3p, hsa-miR-6803-5p, hsa-miR-6804-3p, hsa-miR-6804-5p, hsa-miR-6805-3p, hsa-miR-6805-5p, hsa-miR-6806-5p, hsa-miR-6807-5p,
hsa-miR-6808-3p, hsa-miR-6808-5p, hsa-miR-6809-3p, hsa-miR-6811-3p, hsa-miR-6812-3p, hsa-miR-6812-5p, hsa-miR-6813-3p, hsa-miR-6813-5p, hsa-miR-6814-5p, hsa-miR-6815-3p, hsa-miR-6815-5p, hsa-miR-6816-5p, hsa-miR-6817-3p, hsa-miR-6818-3p, hsa-miR-6818-5p, hsa-miR-6819-3p, hsa-miR-6819-5p, hsa-miR-6820-5p, hsa-miR-6821-3p, hsa-miR-6822-3p, hsa-miR-6822-5p, hsa-miR-6823-3p, hsa-miR-6823-5p, hsa-miR-6824-3p, hsa-miR-6825-5p,
hsa-miR-6826-3p, hsa-miR-6826-5p, hsa-miR-6827-3p, hsa-miR-6827-5p, hsa-miR-6828-3p, hsa-miR-6828-5p, hsa-miR-6829-3p, hsa-miR-6829-5p, hsa-miR-6830-3p, hsa-miR-6831-5p, hsa-miR-6832-3p, hsa-miR-6832-5p, hsa-miR-6833-5p, hsa-miR-6834-5p, hsa-miR-6835-3p, hsa-miR-6835-5p, hsa-miR-6836-3p, hsa-miR-6836-5p, hsa-miR-6837-5p, hsa-miR-6838-3p, hsa-miR-6838-5p, hsa-miR-6839-3p, hsa-miR-6840-3p, hsa-miR-6841-5p, hsa-miR-6842-3p,
hsa-miR-6842-5p, hsa-miR-6843-3p, hsa-miR-6845-5p, hsa-miR-6846-5p, hsa-miR-6847-3p, hsa-miR-6847-5p, hsa-miR-6848-3p, hsa-miR-6848-5p, hsa-miR-6849-3p, hsa-miR-6851-5p, hsa-miR-6852-3p, hsa-miR-6852-5p, hsa-miR-6853-5p, hsa-miR-6854-5p, hsa-miR-6855-3p, hsa-miR-6855-5p, hsa-miR-6856-3p, hsa-miR-6856-5p, hsa-miR-6857-3p, hsa-miR-6858-3p, hsa-miR-6858-5p, hsa-miR-6859-5p, hsa-miR-6861-3p, hsa-miR-6861-5p, hsa-miR-6864-3p,
hsa-miR-6864-5p, hsa-miR-6865-3p, hsa-miR-6865-5p, hsa-miR-6866-3p, hsa-miR-6866-5p, hsa-miR-6867-5p, hsa-miR-6868-3p, hsa-miR-6868-5p, hsa-miR-6869-5p, hsa-miR-6870-5p, hsa-miR-6871-3p, hsa-miR-6871-5p, hsa-miR-6872-3p, hsa-miR-6873-3p, hsa-miR-6873-5p, hsa-miR-6874-3p, hsa-miR-6874-5p, hsa-miR-6875-3p, hsa-miR-6875-5p, hsa-miR-6876-3p, hsa-miR-6876-5p, hsa-miR-6877-3p, hsa-miR-6878-3p, hsa-miR-6878-5p, hsa-miR-6879-3p,
hsa-miR-6879-5p, hsa-miR-6880-5p, hsa-miR-6881-3p, hsa-miR-6882-3p, hsa-miR-6882-5p, hsa-miR-6883-3p, hsa-miR-6883-5p, hsa-miR-6884-3p, hsa-miR-6884-5p, hsa-miR-6885-3p, hsa-miR-6885-5p, hsa-miR-6886-3p, hsa-miR-6887-3p, hsa-miR-6887-5p, hsa-miR-6888-3p, hsa-miR-6888-5p, hsa-miR-6890-3p, hsa-miR-6891-3p, hsa-miR-6891-5p, hsa-miR-6892-3p, hsa-miR-6893-3p, hsa-miR-6893-5p, hsa-miR-6894-5p, hsa-miR-6895-3p, hsa-miR-6895-5p,
hsa-miR-7-5p, hsa-miR-708-5p, hsa-miR-7106-3p, hsa-miR-7106-5p, hsa-miR-7107-3p, hsa-miR-7107-5p, hsa-miR-7109-5p, hsa-miR-711, hsa-miR-7110-3p, hsa-miR-7110-5p, hsa-miR-7111-5p, hsa-miR-7112-3p, hsa-miR-7113-5p, hsa-miR-7114-3p, hsa-miR-7114-5p, hsa-miR-7150, hsa-miR-7151-3p, hsa-miR-7151-5p, hsa-miR-7152-5p, hsa-miR-7153-3p, hsa-miR-7154-3p, hsa-miR-7155-3p, hsa-miR-7155-5p, hsa-miR-7157-5p, hsa-miR-7158-3p,
hsa-miR-7160-5p, hsa-miR-7161-5p, hsa-miR-7162-3p, hsa-miR-744-3p, hsa-miR-744-5p, hsa-miR-758-3p, hsa-miR-758-5p, hsa-miR-761, hsa-miR-762, hsa-miR-764, hsa-miR-765, hsa-miR-766-3p, hsa-miR-766-5p, hsa-miR-767-3p, hsa-miR-767-5p, hsa-miR-769-3p, hsa-miR-769-5p, hsa-miR-770-5p, hsa-miR-7702, hsa-miR-7703, hsa-miR-7704, hsa-miR-7705, hsa-miR-7706, hsa-miR-7843-3p, hsa-miR-7843-5p,
hsa-miR-7844-5p, hsa-miR-7845-5p, hsa-miR-7847-3p, hsa-miR-7848-3p, hsa-miR-7849-3p, hsa-miR-7850-5p, hsa-miR-7851-3p, hsa-miR-7852-3p, hsa-miR-7853-5p, hsa-miR-7854-3p, hsa-miR-7855-5p, hsa-miR-7856-5p, hsa-miR-7973, hsa-miR-7974, hsa-miR-7975, hsa-miR-7976, hsa-miR-7977, hsa-miR-802, hsa-miR-8052, hsa-miR-8053, hsa-miR-8054, hsa-miR-8055, hsa-miR-8057, hsa-miR-8058, hsa-miR-8060,
hsa-miR-8062, hsa-miR-8063, hsa-miR-8064, hsa-miR-8065, hsa-miR-8066, hsa-miR-8067, hsa-miR-8068, hsa-miR-8069, hsa-miR-8070, hsa-miR-8071, hsa-miR-8073, hsa-miR-8074, hsa-miR-8076, hsa-miR-8077, hsa-miR-8078, hsa-miR-8079, hsa-miR-8080, hsa-miR-8081, hsa-miR-8082, hsa-miR-8083, hsa-miR-8084, hsa-miR-8085, hsa-miR-8087, hsa-miR-8088, hsa-miR-8089,
hsa-miR-8485, hsa-miR-873-3p, hsa-miR-873-5p, hsa-miR-874-3p, hsa-miR-874-5p, hsa-miR-875-3p, hsa-miR-875-5p, hsa-miR-876-3p, hsa-miR-877-3p, hsa-miR-877-5p, hsa-miR-885-3p, hsa-miR-885-5p, hsa-miR-887-5p, hsa-miR-888-5p, hsa-miR-889-3p, hsa-miR-889-5p, hsa-miR-890, hsa-miR-891a-3p, hsa-miR-891b, hsa-miR-892a, hsa-miR-892b, hsa-miR-892c-3p, hsa-miR-892c-5p, hsa-miR-9-3p, hsa-miR-9-5p,
hsa-miR-920, hsa-miR-921, hsa-miR-922, hsa-miR-924, hsa-miR-92a-1-5p, hsa-miR-92a-2-5p, hsa-miR-92a-3p, hsa-miR-92b-3p, hsa-miR-93-3p, hsa-miR-93-5p, hsa-miR-933, hsa-miR-934, hsa-miR-935, hsa-miR-936, hsa-miR-937-5p, hsa-miR-938, hsa-miR-939-3p, hsa-miR-939-5p, hsa-miR-940, hsa-miR-941, hsa-miR-942-3p, hsa-miR-942-5p, hsa-miR-943, hsa-miR-944, hsa-miR-95-3p,
hsa-miR-95-5p, hsa-miR-9500, hsa-miR-96-3p, hsa-miR-96-5p, hsa-miR-98-3p, hsa-miR-98-5p, hsa-miR-99a-3p, hsa-miR-99a-5p, hsa-miR-99b-3p, hsa-miR-99b-5p

microRNA set: Cell cycle
